Disease: sebaceous gland neoplasm
Species: Homo sapiens
Database: Alliance of Genome Resources disease annotations
Description: New abnormal growth of tissue in the SEBACEOUS GLANDS.
Identifier: DOID:5759
Synonyms: sebaceous gland neoplasms; sebaceous neoplasm
Parent terms: is a skin benign neoplasm; is a sebaceous gland disease
Child terms with annotated genes: Muir-Torre syndrome (3)
Evidence codes: IEP expression pattern

Associated genes (1):
- CDKN1A (cyclin dependent kinase inhibitor 1A): marker, IEP PMID:12354803

Further genes annotated to more specific terms (3):
MLH1, MSH2, FHIT
